Compound: TIANEPTINE
Species: Homo sapiens
Database: Probes & Drugs

Targets (8):
- DRD3 (dopamine receptor D3): agonist; biochemical pActivity 4.7
- FFP: biochemical pActivity 5.25
- GRIA1 (glutamate ionotropic receptor AMPA type subunit 1): modulator
- HTR1A (5-hydroxytryptamine receptor 1A): inhibitor
- NR1I2 (nuclear receptor subfamily 1 group I member 2): biochemical pActivity 4.58; cellular pActivity 4.75
- OPRD1 (opioid receptor delta 1): biochemical pActivity 4.55
- OPRM1 (opioid receptor mu 1): agonist; biochemical pActivity 5.58
- SLC6A4 (solute carrier family 6 member 4): inhibitor
